Kaposi sarcoma-associated herpesvirus infection
Mus musculus, miEAA, KEGG mature

microRNAs (329):
mmu-let-7a-5p, mmu-let-7b-5p, mmu-let-7c-5p, mmu-let-7d-5p, mmu-let-7e-5p, mmu-let-7f-5p, mmu-let-7g-5p, mmu-let-7i-5p, mmu-miR-101a-3p, mmu-miR-101b-3p, mmu-miR-103-3p, mmu-miR-105, mmu-miR-106a-5p, mmu-miR-106b-5p, mmu-miR-107-3p, mmu-miR-10a-3p, mmu-miR-10a-5p, mmu-miR-10b-5p, mmu-miR-1187, mmu-miR-1192, mmu-miR-1194, mmu-miR-1195, mmu-miR-1197-3p, mmu-miR-1198-5p, mmu-miR-1199-5p,
mmu-miR-122-5p, mmu-miR-1224-5p, mmu-miR-124-3p, mmu-miR-1258-5p, mmu-miR-125a-3p, mmu-miR-125a-5p, mmu-miR-125b-5p, mmu-miR-126a-3p, mmu-miR-126a-5p, mmu-miR-128-3p, mmu-miR-129-1-3p, mmu-miR-129-2-3p, mmu-miR-129-5p, mmu-miR-130a-3p, mmu-miR-132-3p, mmu-miR-133a-3p, mmu-miR-134-5p, mmu-miR-136-5p, mmu-miR-138-5p, mmu-miR-139-5p, mmu-miR-140-5p, mmu-miR-141-3p, mmu-miR-142a-3p, mmu-miR-142a-5p, mmu-miR-143-3p,
mmu-miR-144-3p, mmu-miR-145a-5p, mmu-miR-146a-5p, mmu-miR-146b-5p, mmu-miR-148a-3p, mmu-miR-148b-3p, mmu-miR-149-5p, mmu-miR-150-5p, mmu-miR-152-3p, mmu-miR-155-5p, mmu-miR-15a-5p, mmu-miR-16-5p, mmu-miR-17-3p, mmu-miR-17-5p, mmu-miR-181a-5p, mmu-miR-181b-5p, mmu-miR-181c-5p, mmu-miR-181d-5p, mmu-miR-182-5p, mmu-miR-185-5p, mmu-miR-188-3p, mmu-miR-188-5p, mmu-miR-1894-5p, mmu-miR-1896, mmu-miR-1897-3p,
mmu-miR-1897-5p, mmu-miR-1898, mmu-miR-190a-5p, mmu-miR-1912-3p, mmu-miR-1933-5p, mmu-miR-1934-5p, mmu-miR-194-5p, mmu-miR-1953, mmu-miR-1955-3p, mmu-miR-195a-5p, mmu-miR-1960, mmu-miR-1961, mmu-miR-1968-5p, mmu-miR-1969, mmu-miR-199a-3p, mmu-miR-199a-5p, mmu-miR-199b-3p, mmu-miR-19b-3p, mmu-miR-1a-3p, mmu-miR-1b-5p, mmu-miR-200a-3p, mmu-miR-200b-3p, mmu-miR-200c-3p, mmu-miR-202-3p, mmu-miR-203-3p,
mmu-miR-203-5p, mmu-miR-205-5p, mmu-miR-208a-3p, mmu-miR-208a-5p, mmu-miR-208b-3p, mmu-miR-20a-5p, mmu-miR-20b-5p, mmu-miR-210-3p, mmu-miR-214-3p, mmu-miR-216b-5p, mmu-miR-21a-5p, mmu-miR-223-3p, mmu-miR-23a-3p, mmu-miR-23b-3p, mmu-miR-24-3p, mmu-miR-26a-5p, mmu-miR-26b-5p, mmu-miR-27a-3p, mmu-miR-27a-5p, mmu-miR-291a-3p, mmu-miR-291a-5p, mmu-miR-291b-3p, mmu-miR-291b-5p, mmu-miR-294-3p, mmu-miR-295-3p,
mmu-miR-297a-5p, mmu-miR-297b-3p, mmu-miR-297b-5p, mmu-miR-297c-5p, mmu-miR-298-5p, mmu-miR-29a-3p, mmu-miR-29b-1-5p, mmu-miR-29b-3p, mmu-miR-29c-3p, mmu-miR-301b-3p, mmu-miR-302a-3p, mmu-miR-302b-3p, mmu-miR-302d-3p, mmu-miR-3057-3p, mmu-miR-3058-5p, mmu-miR-3059-5p, mmu-miR-3064-5p, mmu-miR-3065-5p, mmu-miR-3068-5p, mmu-miR-3069-3p, mmu-miR-3074-1-3p, mmu-miR-3075-5p, mmu-miR-3077-3p, mmu-miR-3078-5p, mmu-miR-3079-5p,
mmu-miR-3082-3p, mmu-miR-3082-5p, mmu-miR-3085-3p, mmu-miR-3087-3p, mmu-miR-3089-5p, mmu-miR-3093-3p, mmu-miR-3095-3p, mmu-miR-3095-5p, mmu-miR-3097-3p, mmu-miR-30a-5p, mmu-miR-30b-5p, mmu-miR-30c-5p, mmu-miR-30d-5p, mmu-miR-30e-5p, mmu-miR-31-5p, mmu-miR-3100-3p, mmu-miR-3100-5p, mmu-miR-3102-3p, mmu-miR-3104-5p, mmu-miR-3106-5p, mmu-miR-3108-5p, mmu-miR-3110-5p, mmu-miR-320-3p, mmu-miR-324-3p, mmu-miR-328-3p,
mmu-miR-329-3p, mmu-miR-331-3p, mmu-miR-335-5p, mmu-miR-338-5p, mmu-miR-339-5p, mmu-miR-340-5p, mmu-miR-342-3p, mmu-miR-342-5p, mmu-miR-344-3p, mmu-miR-344d-3p, mmu-miR-344e-3p, mmu-miR-344f-3p, mmu-miR-3470a, mmu-miR-3470b, mmu-miR-3471, mmu-miR-3473c, mmu-miR-3473d, mmu-miR-3475-3p, mmu-miR-34a-5p, mmu-miR-34b-5p, mmu-miR-350-3p, mmu-miR-351-5p, mmu-miR-3572-3p, mmu-miR-362-3p, mmu-miR-362-5p,
mmu-miR-363-5p, mmu-miR-370-3p, mmu-miR-375-3p, mmu-miR-376b-3p, mmu-miR-377-3p, mmu-miR-378a-3p, mmu-miR-380-3p, mmu-miR-381-3p, mmu-miR-384-5p, mmu-miR-3965, mmu-miR-409-3p, mmu-miR-410-3p, mmu-miR-410-5p, mmu-miR-425-5p, mmu-miR-431-5p, mmu-miR-434-3p, mmu-miR-448-3p, mmu-miR-449a-5p, mmu-miR-450b-3p, mmu-miR-451a, mmu-miR-455-3p, mmu-miR-466a-3p, mmu-miR-466a-5p, mmu-miR-466b-3p, mmu-miR-466c-3p,
mmu-miR-466d-3p, mmu-miR-466d-5p, mmu-miR-466e-3p, mmu-miR-466e-5p, mmu-miR-466f-3p, mmu-miR-466h-3p, mmu-miR-466h-5p, mmu-miR-466i-3p, mmu-miR-466i-5p, mmu-miR-466j, mmu-miR-466k, mmu-miR-466l-3p, mmu-miR-466l-5p, mmu-miR-466m-3p, mmu-miR-466m-5p, mmu-miR-466n-3p, mmu-miR-466n-5p, mmu-miR-466o-3p, mmu-miR-466p-3p, mmu-miR-466p-5p, mmu-miR-466q, mmu-miR-467a-5p, mmu-miR-467f, mmu-miR-467g, mmu-miR-486a-5p,
mmu-miR-486b-5p, mmu-miR-491-5p, mmu-miR-493-3p, mmu-miR-495-3p, mmu-miR-499-5p, mmu-miR-503-5p, mmu-miR-504-5p, mmu-miR-505-5p, mmu-miR-509-5p, mmu-miR-5101, mmu-miR-511-3p, mmu-miR-511-5p, mmu-miR-5113, mmu-miR-5114, mmu-miR-5119, mmu-miR-5124a, mmu-miR-5125, mmu-miR-5127, mmu-miR-5128, mmu-miR-5133, mmu-miR-5135, mmu-miR-539-3p, mmu-miR-541-5p, mmu-miR-542-3p, mmu-miR-546,
mmu-miR-547-3p, mmu-miR-5626-3p, mmu-miR-590-3p, mmu-miR-590-5p, mmu-miR-665-3p, mmu-miR-666-3p, mmu-miR-669a-3-3p, mmu-miR-669a-3p, mmu-miR-669b-5p, mmu-miR-669c-3p, mmu-miR-669e-5p, mmu-miR-669f-3p, mmu-miR-669i, mmu-miR-669j, mmu-miR-669m-3p, mmu-miR-669m-5p, mmu-miR-669o-3p, mmu-miR-672-3p, mmu-miR-673-3p, mmu-miR-674-5p, mmu-miR-680, mmu-miR-686, mmu-miR-690, mmu-miR-692, mmu-miR-693-5p,
mmu-miR-694, mmu-miR-695, mmu-miR-697, mmu-miR-6998-3p, mmu-miR-7018-5p, mmu-miR-7025-5p, mmu-miR-703, mmu-miR-706, mmu-miR-709, mmu-miR-712-5p, mmu-miR-717, mmu-miR-7220-5p, mmu-miR-743a-3p, mmu-miR-743b-3p, mmu-miR-758-3p, mmu-miR-759, mmu-miR-7a-5p, mmu-miR-7b-5p, mmu-miR-873a-5p, mmu-miR-875-3p, mmu-miR-875-5p, mmu-miR-876-5p, mmu-miR-878-5p, mmu-miR-9-5p, mmu-miR-92a-2-5p,
mmu-miR-92a-3p, mmu-miR-93-5p, mmu-miR-98-5p, mmu-miR-99b-5p
